Organism: Danio rerio
Source: Alliance of Genome Resources disease annotations
Evidence codes: IEA electronic annotation

Associated genes (1):
- dzip1l (DAZ interacting zinc finger protein 1 like): implicated via orthology, IEA based on DZIP1L (Hsa)

Disease: polycystic kidney disease 5
A autosomal recessive polycystic kidney disease that has material basis in autosomal dominant inheritance of homozygous mutation in the DZIP1L gene on chromosome 3q22.
Identifier: DOID:0080273
Synonyms: DZIP1L-RELATED CONDITION; PKD5
Parent terms: is a autosomal recessive polycystic kidney disease
